Relations of Homo sapiens LRRN2 in curated interaction databases, through Pathway Commons

LRRN2 interacts with AKAP9 (HPRD) [PMID 15047863]; ARHGAP17 (HPRD) [PMID 11431473]; ATF6 (IntAct/BioGRID) [PMID 28514442]; ATP1A3 (IntAct/BioGRID) [PMID 28514442, 33961781]; BIRC2 (IntAct/BioGRID) [PMID 28514442, 33961781]; BTNL2 (BioGRID) [PMID 33961781]; CBL (HPRD) [PMID 18273061]; CDC42 (HPRD) [PMID 12421766]; CLEC4A (BioGRID) [PMID 33961781]; DNAJC18 (IntAct/BioGRID) [PMID 28514442]; DNM1 (HPRD) [PMID 15252009]; ETNK1 (IntAct/BioGRID) [PMID 28514442, 33961781]; FASLG (HPRD) [PMID 12023017]; FBXO11 (IntAct/BioGRID) [PMID 28514442, 33961781]; FGFR1 (IntAct/BioGRID) [PMID 28514442, 33961781]; LARGE2 (IntAct/BioGRID) [PMID 28514442]; LCOR (IntAct) [PMID 35914814]; LRIG3 (IntAct/BioGRID) [PMID 28514442, 33961781]; NDFIP1 (BioGRID) [PMID 33961781]; NEUROD4 (IntAct/BioGRID) [PMID 21988832]; PDE6G (HPRD) [PMID 14502124]; PTPRD (BioGRID) [PMID 33961781]; RND2 (HPRD) [PMID 12244061]; SFTPC (BioGRID) [PMID 33961781]; SNX2 (HPRD) [PMID 11438682].
LRRN2 interacts with ST7L (IntAct/BioGRID) [PMID 28514442, 33961781]; TNKS (HPRD) [PMID 14596906]; TRAF2 (IntAct/BioGRID) [PMID 28514442, 33961781]; TRIM13 (IntAct/BioGRID) [PMID 28514442, 33961781]; USP22 (IntAct/BioGRID) [PMID 28514442, 33961781]; USP33 (BioGRID) [PMID 33961781]; VCL (BIND) [PMID 15163412]; WASL (HPRD) [PMID 14732713]; XIAP (IntAct/BioGRID) [PMID 28514442, 33961781]; ZNF669 (BioGRID) [PMID 33961781].